Organism: Homo sapiens
Source: Harmonizome dataset GTEx Tissue-Specific Aging Signatures
Set type: tissue sample
Association: gene-tissue sample associations by differential expression of gene across tissue samples
Measurement: gene expression by RNA-seq

Increased expression (249):
PLAG1 ZMAT3 LMO3 NKX3-2 RNF43 SPATA18 LINC00954 FOXP2 MCOLN3 SMIM1 EPHA5 TPD52L1 EDA2R ZNF676 CXCL14 ACADL RETREG1 CCL28 RBM11 L3MBTL4 TENM3 C19orf38 CPEB1 RNF128 PCSK1N
CPEB1-AS1 STRA6 GABRA2 DNAH11 GABRE EYA4 MYL3 PDE1A GRIA3 SPATS2L LRRIQ1 TNFSF13 SMCO4 PCBD1 RSPO1 LGALS1 PLCH1 SLAIN1 LAYN FAM225B ERICH2 PHLDA3 FGF10 RARB BEX5
SCNN1A EMP3 SGSM1 JHY ADRA1A SPOCK2 ITPR3 TLE5 HYDIN EPB41L3 OR8T1P EDA SATB2 CLIC2 PCDH9 COBL TSGA10 ERBB2 DMRTA1 SYNE1 FAM162B ELMO1 TAOK3 PRSS16 SMAGP
TCEAL2 LINC00662 PTH1R COL4A6 PCNX2 ZNF404 CDHR3 CNNM1 CHRNA4 DUSP26 LRRN4CL DLK1 QPRT PKIA TMEM106C PAPPA SLC5A8 SLC6A15 RGS20 CYSLTR2 GRID2 PAK3 ZBED3-AS1 SLC25A43 GLIS1
INSYN2B TUBE1 EXPH5 CD274 CDS1 ATP13A4 MRPS27 EPHB6 MOCS2 FAM184A STARD10 ESRRG TNK2 FAM20A KLHDC8B TTYH1 ASNS MZT2B SORL1 COL4A5 CHD9NB TMEM200C ARSJ CSTB PRR36
CYP27A1 DMKN IFT46 ITGAE LRRC37A3 SEC14L6 KLKB1 FAM171A2 ANKS1B ST3GAL5 CFAP70 KIFC3 RNF213-AS1 PLXDC1 AADAT RPL7P9 COX7A1 PPARGC1A COPRS ZNF460-AS1 PRELID3A CHMP4A NOAZFP ZNG1B IRF2BP2
DYRK4 FDX2 VWCE FAAH2 SEMA4F C1orf21-DT MRPL52 PEBP4 JAZF1 EMILIN3 SEPTIN6 UQCRB RPS27L CRNDE EFS CNTNAP1 OLMALINC RPL4P5 KCNJ8 DENND2D HEBP2 IFNLR1 GTF2F2 LAMTOR4 FAP
NR2F1-AS1 SLC1A3 C14orf39 MTARC2 MFAP4 CHN1 GBGT1 PTPRD-AS1 SP6 VSX1 TENT5C EPM2A-DT RPS6P10 SYNE3 FAM47E TMIE HSPB6 SPACA6-AS1 DNAL1 CAMKK1 KCNT1 KIF1A SNCG SH3BGR ST7
BCL11B PARVB MYO7A IL17D ANKRD35 PGLS SGK3 FOXP1-DT TP53TG1 RPL10AP6 CLU SRRM3 CCDC34 FAM241B ACER1 TBX18 TMEM242 DNASE1L2 RPL5P24 OBSCN RND2 CMYA5 RUNDC3B TBCA PERP
CES4A CELSR2 GPX8 SLIT1 RPS27AP5 RAB13 RPL6P27 C4orf36 LINC02145 RPL8P3 RPL35 ADRA2C NENF RPL19P9 PTPRU STXBP6 GLS2 LDAH MLXIPL NAALAD2 WDR97 ST3GAL3 BEGAIN PARD6G-AS1

Decreased expression (250):
TRPC6, GPIHBP1, IGLON5, KCNG3, PAG1, TET3, PPARG, LHFPL6, ZNF12, PRDM6, PTPRK, UNC5A, PTCH1, GPR162, CA4, MFSD6, ADAD2, PHEX, STRIP2, ENPP2, FN1, HR, CPT1C, BMP3, DTL,
F11R, GLI1, ASPM, GRPEL2, MARVELD3, LINC00092, CCNJ, TIE1, YTHDF2, TBCEL, OGN, OLFML2A, GPC6, ANGPTL4, LCORL, CD300LG, MAPK12, NPTX2, NRAS, SEMA3G, SLC16A13, CLDN5, MAGI1, TSPAN33, CLEC14A,
GPC3, POLE3, COL5A2, WSCD1, GLI2, CDH2, TNMD, CCM2L, HAUS8, EPS8, AUTS2, KCNAB3, OR51E1, FAM124B, COL4A2, USHBP1, PIEZO1, DPYSL3, CCNB2, GIMAP8, BUB1, TBCC, STK32B, PIANP, FAM78A,
COL4A1, CCNI2, ZNF107, ARHGAP31, SAMD5, APP, SLCO2B1, KCNIP4, FAM110D, LINC02614, SULT1B1, ZSCAN25, STAB2, FZD1, DYSF, CMIP, MCHR1, ADAMTS12, KLHL11, KTI12, MAD2L1BP, BCL6B, DCAF7, SLCO3A1, TSHZ1,
CDH5, ITGA9, OMD, KDM1A, PDE6A, AAR2, MASP2, ZNF275, GJA5, TSSK4, FUT8, NCAPH, VEZF1, KCNQ1, PEAR1, NUP93, FCN3, LBX2-AS1, SIN3A, ADAMTS6, SEPHS2, MLYCD, TTYH3, CDC123, ZNF281,
INHBB, TAS1R1, LINC01537, TEAD1, ADGRF5, CLCN2, FGD5, GPR63, IRF8, RASGRP3, NETO2, SLC25A20, CASZ1, SORCS2, OAS2, QRICH1, DSTYK, CLP1, MED25, DSE, DPEP1, ITGB1, SMAD1, GPR20, FRMD8,
LHX6, GRIP2, HROB, ENPP6, ABCC1, FOXS1, LGMN, ZBED1, TNFRSF4, FLT4, CFD, FRMD1, LINC02576, AFAP1, BACH1, RAPGEF2, ZNF710, SLC52A3, ZNF669, CRACD, KDM7A, SMC4, RABGAP1, INSL3, KCNS3,
EHMT1, COL3A1, SACK1D, MCM5, LRRC17, GPR146, RERGL, EZH2, NOTCH3, DOCK5, HIP1, ITGA4, BIN3, CTDP1, TMEM86A, SNORA63B, PPFIA3, TRIM33, SNIP1, RWDD4, ATP10A, PRC1, CHD5, ARID1A, ANKRD50,
NEMP2, PALD1, NECTIN1, MMRN1, TIMELESS, RAB11B, RAD51B, FEN1, NUP214, NR5A2, AP5B1, BCAT1, CASP2, LVRN, TAFA2, PKD1L3, FBH1, SLC16A11, DAG1, FLI1, SLC26A2, ALDH7A1, PCDH19, FBXO43, NET1,
GIMAP6, HADHB, ESCO1, USH2A, LY6H, IP6K1, KLHL29, SSTR1, SIGLEC1, CLINT1, TFIP11, BLM, DOK6, NOTCH4, ZNF552, MBOAT2, KLF11, XRN1, SLC16A9, HAUS7, VWF, ZNF3, DAZAP2, TOP2A, FANCC

Gene set: GTEx Ovary 20-29 vs 60-69
aging signature described by "GTEx [Tissue] [Background Age] vs [Sample Age]" (Genotype Tissue Expression)
